Organism: Homo sapiens
Source: ChEA3 tissue library, all tissues
Content: genes co-expressed with the factor in samples of this tissue

Co-expressed genes (300):
LYPLAL1, TMEM145, RP11-493E3.1, BNIP3P17, ZNF615, SMARCAD1, ZNF43, ZNF354C, AC005154.8, HMGB1P44, RP11-340E6.1, CAMK2D, MPPED2, ARRDC3, RP11-529F4.1, MOB3B, ADAM18, KIFAP3, MMS22L, RP13-228J13.6, ANKRD6, KAT6B, WDR73, LCA5, ABRAXAS1,
C3orf70, APC, CCND2, ZNF708, MARCHF7, PFN2, ZNF714, TBL1XR1, ICOSLG, CCDC18, C4orf36, FBXO42, WSB1, PROKR2, RSPRY1, RP11-201O14.1, ZNF737, ATRX, MCC, WNK3, TGDS, INSL6, POLK, WTAP, MARCKS,
AC074141.3, CALM2, SLC16A14, RO60, PLPPR5, RP11-81H14.3, PSPHP1, ADGRB3, SPAG16, CCDC90B, SRFBP1, TTC3, MTND1P32, VSIG1, SAMTOR, ZBTB37, RP11-611L7.2, ZNF559, MAGEL2, ZNF510, BORA, EIF4EP1, THAP9, RAB1A, STOX2,
ZNF770, SUGT1, RP5-1000K24.2, ZNF397, GSTA4, PTBP2, OR11N1P, ZNF334, ANGPTL1, RHOBTB3, RP11-203I16.7, DNAH7, ZNF891, AMN1, ZNF567, PCDHB2, ADD2, ARFIP1, CWC22, ZFAND6, ATAT1, FOXG1, WDR72, MRFAP1L1, CENPK,
LIFR, HMBOX1, SEPTIN7, NXPH1, TRDMT1, ST8SIA2, DYNAP, LRRC75B, ZNF730, ZNF66, ZNF585A, RAB18, CLCN4, C15orf40, YWHAZ, KANSL1L, PGAP1, RCHY1, MARCHF6, MLLT11, RCOR3, RNF180, OFCC1, RIOK2, EPHA3,
ENAH, AC015849.14, NRCAM, TUBGCP5, RPGRIP1L, RGS17, MORF4L1P5, RP11-437B10.1, ZNF570, SRP9, CXADR, RP4-635E18.9, ETNK1, HSF2, SMAD2, RP11-33B1.1, PTPRZ1, SOX11, RP11-744K17.8, RP11-546B8.3, ZSCAN12, IGDCC4, UBE2W, RP11-266I3.1, ZNF91,
RP11-447H19.3, CEP290, NPAS3, ZNF286A, PDE1A, RP11-562I5.2, RP11-331G2.6, TRAPPC2, AK6, FGD4, PGBD3, CTC-359D24.3, SOX4, OR7E94P, ASPA, SKA2, KPNA5, POLB, SEC61A2, ZNF286B, KLHL28, ZNF33A, RND1, ACVR2A, RFX3,
GPRASP3, NXNL2, STMN1, GPM6B, C18orf32, LDHAL6CP, ZBBX, DAB1, REEP1, PRKRA, ZNF280D, GABPB2, NREP, ZNF382, DUTP2, FNBP1L, SAR1A, SKP1, AL365202.1, MNAT1, RP1-138B7.4, CEP70, NKAIN3, DACH2, ERICH6B,
PHF6, VBP1, FXYD6, POU3F3, ITFG1, TCF4, SARAF, FAM13C, ZNF441, DPYSL2, RP3-405J10.5, NUDT7, RP11-804M7.1, NPAP1P3, MAPK10, ZNF300, CEP170, FLVCR1, ANKRD36, HNRNPH1, MORF4L1, APOA2, SMAD9, TUBA1A, AC133141.1,
MEIKIN, CCDC148, RP11-258C19.4, SANBR, ZNF224, RBSN, N4BP2, DUTP1, OR7A5, ZNF793, FIGN, CEP135, AC007326.9, NCKAP5, RPS6KA5, WDR47, RP11-762H8.2, SRGAP2B, RAD51D, UBE2E3, CFL1P1, DNER, KLHL9, SUGT1P1, N4BP2L2,
NFIA, MRPS10P1, FAM221A, CRYZL1, YWHAQ, ZNF543, PGBD2, RUFY3, GNG2, ANKRD12, IFT74, ANKRD31, MDM4, CCT4P2, GXYLT1P3, LLNLR-285B5.1, IZUMO2, MSMO1, RP11-646I6.3, TTC21B, LRRC49, HSPD1P11, ZNF430, ZNF616, MOSPD2,
TIA1, CTD-3006G17.2, MORN2, PPIP5K2, SULT1C5P, MAGED4B, PIAS1, FZD3, ZNF713, BCL11A, PON2, ZNF850, TAF1B, SETBP1, ZNF675, PTCD3, CROCCP3, GPATCH2, LZTFL1, ABC14-864958H18.2, ZNF624, CCNG1, PPIL3, FAM171B, ZNF542P

Transcription factor: ZNF404 (zinc finger protein 404)
